NEUROD1 (neuronal differentiation 1) (part 5 of 6)
Homo sapiens, UniBind robust binding sites

Method: ChIP-seq peaks with a well-placed motif match, within 1000 bases of a transcription start site; from most of the collection's experiments

Genes with a site, most supported first, continued:
LBX2, LBX2-AS1, HK2, HK2-DT, POLE4, GCFC2, AC005034.6, AC068616.3, SUCLG1, ENSG00000289076, DNAH6, AC022210.2, KCMF1, ENSG00000290085, TCF7L1, RETSAT, ELMOD3, ENSG00000229498, IMMT, AC009309.1, REEP1, RNF103, RMND5A, RNF103-CHMP3, CD8A,
ENSG00000266931, ANAPC1P2, AC092651.3, KRCC1, EIF2AK3-DT, ZNF514, ANKRD36C, ENSG00000291176, AC021188.1, NCAPH, ARID5A, ANKRD23, SEMA4C, ACTR1B, UNC50, COA5, AC079447.1, C2orf15, LIPT1, ENSG00000273155, MITD1, MRPL30, AC018690.1, RPL31, AC016738.1,
MAP4K4, SLC67A2, TMEM182, MRPS9, MRPS9-AS2, TSLIG2, ENSG00000272994, ST6GAL2, AC005040.2, GCC2, LIMS1, GCC2-AS1, CCDC138, MTLN, BUB1, LOC105373554, CHCHD5, CKAP2L, ENSG00000234997, ZNG1B, SLC35F5, ACTR3, ACTR3-AS1, INSIG2, ENSG00000226856,
STEAP3, TMEM37, GLI2, RNU4ATAC, ENSG00000265451, NIFK, TSN, AC012508.1, LOC105373604, BIN1, MAP3K2, MAP3K2-DT, LIMS2, GPR17, POLR2D, POTEF, MED15P9, PTPN18, FAM168B, PLEKHB2, MIR4784, SMPD4BP, MZT2A, AC097532.2, AC097532.3,
GPR39, MGAT5, CCNT2, ENSG00000224043, MAP3K19, ZRANB3, UBXN4, CXCR4, QTMAN, ZEB2-AS1, ENSG00000275372, RNA5SP106, EPC2, AC012066.2, GALNT13, ERMN, ACVR1C, PKP4, CCDC148, DAPL1, WDSUB1, LINC02478, TANK, ENSG00000224467, TBR1,
AC009487.1, AC009487.3, TTC21B, SCN9A, B3GALT1, AC073050.1, SPC25, KLHL41, FASTKD1, PPIG, TLK1, DYNC1I2, HAT1, METAP1D, ENSG00000232555, CIRSR, SCRN3, ATF2, MIR933, AC096649.1, HOXD9, MTX2, AC092162.2, HNRNPA3, AC079305.3,
MIR4444-1, AGPS, AGPS-DT, ENSG00000237655, IFT70A, PDE11A, RBM45, PLEKHA3, SESTD1, ENSG00000213126, CWC22, UBE2E3, ENSG00000236153, ITGA4, NEUROD1, ENSG00000224323, ITGAV, ENSG00000227227, GULP1, WDR75, ENSG00000288866, ANKAR, OSGEPL1-AS1, HIBCH, NEMP2,
NEMP2-DT, RN7SKP179, GLS, STAT4-AS1, ENSG00000280083, NABP1, ENSG00000288900, SLC39A10, STK17B, PGAP1, SF3B1, RFTN2, MARS2, FTCDNL1, C2orf69, LOC101927687, BZW1, BZW1-AS1, ORC2, ENSG00000183308, ENSG00000241790, MPP4, ENSG00000289026, AC079354.3, SUMO1,
NOP58, BMPR2, AC064836.3, RAPH1, NRP2, PPIAP68, NDUFS1, ZDBF2, ADAM23, MIR7845, MIR4775, PLEKHM3, RPE, KANSL1L, AC006994.2, SPAG16, ENSG00000196096, BARD1, SNHG31, ATIC, MREG, PECR, TMEM169, XRCC5, MARCHF4,
IGFBP2, GPBAR1, CTDSP1, AC021016.3, MIR26B, PLCD4, BCS1L, ZNF142, TTLL4, NHEJ1, TUBA4A, DNPEP-AS1, GMPPA, AC053503.5, RNF228, FARSB, MRPL44, SERPINE2, ENSG00000228681, RHBDD1, ENSG00000290086, COL4A4, COL4A3, MFF, MFF-DT,
AGFG1, MIR5703, TRIP12, CAB39, PSMD1, SNORA75, SNORD20, NUCLEOLIN, PTMA, DIS3L2, CHRNG, EFHD1, HJURP, ARL4C, GBX2, GBX2-AS1, COPS8, COPS8-DT, LRRFIP1, RAMP1, ENSG00000288857, UBE2F-SCLY, LINC02610, AC012485.1, ASB1,
NDUFA10, RNPEPL1, KIF1A, AC104841.1, BOK, LOC105373974, ATG4B, THAP4, DTYMK, D2HGDH, LINC03100, ENSG00000291147, AL034548.1, ZCCHC3, SOX12, NRSN2-AS1, TCF15, PSMF1, AL110114.1, SDCBP2-AS1, FKBP1A, ENSG00000274322, MIR6869, STK35, SNORA51,
SNORD57, SNORD56, DDRGK1, ATRN, SPEF1, MAVS, SMOX, SLC23A2, TMEM230, GPCPD1, BMP2, TMX4, ENSG00000229766, AL050403.2, ISM1, TASP1, ENSG00000273998, SNRPB2, AL034428.1, SNORD17, RBBP9, DTD1, SLC24A3, ENSG00000287430, NAA20,
ENSG00000243810, RALGAPA2, KIZ, XRN2, AL117332.1, ENSG00000233492, ENSG00000234832, LINC01431, RNA5SP479, CST3, ENTPD6, ENSG00000279322, AL121772.2, NANP, ZNF337-AS1, FAM182A, ID1, ENSG00000289875, ABALON, BCL2L1, MYLK2, PDRG1, AL049539.1, KIF3B, ENSG00000287850,
ASXL1, AL034550.1, SNTA1, E2F1, RALY, RALY-AS1, AHCY, DYNLRB1, MYH7B, GSS, EDEM2, MMP24OS, ENSG00000235214, EIF6, GDF5, CEP250, RNU6-759P, CPNE1, RBM12, ROMO1, NFS1, AL035420.1, NORAD, DLGAP4, NDRG3,
DSN1, RPS3AP3, RBL1, AL136172.1, MROH8, RPN2, AL391095.3, SNORA71A, MIR548O2, CHD6, SRSF6, ENSG00000288000, IFT52, Z98752.4, FITM2, TTPAL, SERINC3, YWHAB, AL008725.1, SYS1, SYS1-DBNDD2, TP53TG5, PIGT, UBE2C, ZSWIM1,
PLTP, SLC12A5, SLC12A5-AS1, SLC13A3, EYA2, ENSG00000289895, ENSG00000237423, PEDS1-UBE2V1, PEDS1, CEBPB, BCAS4, KCNG1, ATP9A, ENSG00000235415, AURKA, CSTF1, RTF2, VAPB, STX16, STX16-NPEPL1, NELFCD, ENSG00000285091, SYCP2, ENSG00000289236, MTG2,
ENSG00000289537, ADRM1, AL354836.1, SLCO4A1, AL357033.1, NTSR1, GID8, KCNQ2, EEF1A2, LOC105372725, FNDC11, GMEB2, MHENCR, TNFRSF6B, ENSG00000268858, DNAJC5, C20orf204, TCEA2, PCMTD2, LOC102724023, LOC105377134, NRIP1, CXADR, BTG3, C21orf91,
MRPL39, APP, APP-DT, ADAMTS1, MIR4759, LTN1, RWDD2B, CCT8, ENSG00000230323, MIS18A, IFNAR2, IFNAR2-IL10RB, IFNAR1, ENSG00000289238, TMEM50B, ITSN1, CRYZL1, ENSG00000159216, SETD4, ENSG00000236677, CHAF1B, RNA5SP491, BRWD1, ENSG00000255568, GET1,
LCA5L, SH3BGR, ZBTB21, WDR4, RRP1, AATBC, AGPAT3, ENSG00000288593, ENSG00000289857, ENSG00000182912, KRTAP10-4, KRTAP10-12, SUMO3, SLX9, LINC01547, POFUT2, ENSG00000223768, COL6A1, MCM3AP, YBEY, LOC128092249, DIP2A, ENSG00000289421, ENSG00000290931, IL17RA,
CECR2, BID, MIR648, MICAL3, ENSG00000271275, SLC25A1, CLTCL1, ENSG00000287146, UFD1, CDC45, SEPTIN5, TXNRD2, TANGO2, DGCR8, AC007731.3, LZTR1, AC002470.1, THAP7, THAP7-AS1, LRRC74B, ENSG00000206145, ENSG00000290799, LOC107985532, MIR301B, ENSG00000284630,
PPIL2, YPEL1, ENSG00000227710, PRAME, PRAME-AS, AC244250.1, ENSG00000234928, ENSG00000225413, CABIN1, SPECC1L, ENSG00000215464, SPECC1L-ADORA2A, SNRPD3, GUCD1, GGT1, AL022323.2, LRP5L, ENSG00000271138, AL008721.1, RN7SKP169, SEZ6L, Z99774.1, MIATNB, ENSG00000275942, ENSG00000276991,
PITPNB, TTC28-AS1, ENSG00000277460, MIR3199-2, TTC28, AP1B1, ENSG00000290778, LOC102723305, NF2, SEC14L2, MTFP1, AC004542.1, AC004542.2, AC005005.3, PIK3IP1, ENSG00000228839, PATZ1, PRR14L, ENSG00000230866, FBXO7, Z73495.1, LINC01399, TOM1, AL008635.1, MB,
Z95114.4, APOL2, ENSG00000287236, ENSG00000235237, GGA1, ENSG00000100101, NOL12, TRIOBP, ANKRD54, EIF3L, MICALL1, ENSG00000278948, TPTEP2-CSNK1E, ENSG00000291015, DDX17, DMC1, JOSD1, GTPBP1, DNAL4, NPTXR, CBX6, SNORD83B, RPL3, SNORD43, MIEF1,
TNRC6B, SGSM3, MRTFA, ENSG00000289292, ST13, XPNPEP3, RBX1, EP300-AS1, POLR3H, CENPM, SEPTIN3, SMDT1, RRP7A, RNU6-513P, RRP7BP, POLDIP3, Z93241.1, RNU12, CYB5R3, ARFGAP3, MCAT, TTLL12, PARVB, LINC00229, ATXN10,
LOC730668, LOC124905134, ENSG00000231711, AL121672.3, MIR3619, GTSE1, GTSE1-DT, TRMU, TBC1D22A, TRCR1, BRD1, AL022328.1, ENSG00000273137, HDAC10, MAPK12, MAPK11, SBF1, U62317.2, SCO2, CIMAP1B, TRNT1, LRRN1, SETMAR, BHLHE40, LMCD1,
ENSG00000227110, ENSG00000199815, LOC124900561, RAD18, THUMPD3, AC026191.1, THUMPD3-AS1, MTMR14, BRPF1, TTLL3, RPUSD3, PRRT3, AC018809.2, AC022007.1, FANCD2, ENSG00000291078, BRK1, ENSG00000272410, GHRL, ATG7, SYN2, AC034198.2, RPL32, SNORA7A, NUP210,
HDAC11, HDAC11-AS1, ENSG00000290044, XPC, LSM3, SLC6A6, CCDC174, SH3BP5, ENSG00000226427, EAF1, METTL6, ENSG00000249786, HACL1, BTD, RAB5A, EFHB, UBE2E2, UBE2E2-DT, NPM1P23, ENSG00000213872, OXSM, CMC1, RBMS3, CMTM6, DYNC1LI1,
CNOT10, TRIM71, STAC, PLCD1, XYLB, EXOG, SCN5A, MIR6822, ENSG00000284669, EIF1B, ENTPD3-AS1, ZNF619, ZNF621, ULK4, ENSG00000232354, SS18L2, SEC22C, ENSG00000289558, ENSG00000285539, HIGD1A, ENSG00000280571, ANO10, ZNF445, ZNF852, KIAA1143,
KIF15, TMEM42, MIR564, EXOSC7, ZDHHC3, TMEM158, SACM1L, ENSG00000230530, AC099782.2, CSPG5, ENSG00000274420, TREX1, UCN2, CELSR3, ARIH2, ARIH2OS, IMPDH2, AC137630.3, QRICH1, ENSG00000290315, USP19, KLHDC8B, IHO1, APEH, GMPPB,
IP6K1, ACTL11P, RBM6, RBM5, GNAT1, MIR5787, SEMA3B, ENSG00000232352, IFRD2, HYAL1, HYAL2, TUSC2, CACNA2D2, C3orf18, ENSG00000240959, RAD54L2, TEX264, LOC124906237, IQCF6, AC115284.4, ABHD14A-ACY1, ABHD14A, ENSG00000272762, ENSG00000173366, TWF2-DT,
WDR82, GLYCTK, NISCH, STAB1, GNL3, PBRM1, SNORD19, ENSG00000252787, ENSG00000280904, SNORD19C, SNORD19B, SNORD69, GLT8D1, SPCS1, STIMATE, STIMATE-MUSTN1, SFMBT1, ENSG00000280417, ACTR8, SELENOK, ENSG00000289063, CACNA2D3-AS1, WNT5A, WNT5A-AS1, CCDC66,
APPL1, HESX1, RPS8P5, DNAH12, ENSG00000174840, AC092418.2, ARF4, FLNB, AC135507.1, PTPRG, CEP15, PTPRG-AS1, SNTN, SCAANT1, MAGI1, ENSG00000163602, GXYLT2, PPP4R2, ENSG00000278934, ENSG00000241622, CHMP2B, MIR4795, CGGBP1, ZNF654, LOC128031834,
ARL13B, PROS1, NSUN3, DHFR2, ARL6, RIOX2, GABRR3, ENSG00000184220, NIT2, TMEM45A, PCNP, ZBTB11, ZBTB11-AS1, NFKBIZ, RDUR, ALCAM, ENSG00000242759, DUBR, LINC01990, CIP2A, DZIP3, SLC35A5, ATG3, CCDC80, GTPBP8,
AC074044.1, RMP64, NEPRO-AS1, SPICE1, ENSG00000285943, ATP6V1A, NAA50, AC108693.2, ZDHHC23, AC128687.2, QTRT2, CCDC191, B4GALT4, POGLUT1, COX17, GSK3B, GSK3B-DT, GPR156, LRRC58, BTNL12P, NDUFB4, STXBP5L, AC072026.2, POLQ, EAF2,
IQCB1, SLC15A2, WDR5B, ENSG00000242531, WDR5B-DT, MIR7110, HACD2, MYLK, UMPS, ENSG00000288713, RNA5SP137, FAM86JP, AC092903.2, PLXNA1, MCM2, ABTB1, RUVBL1, GATA2, SNORA7B, RPL32P3, PLXND1, TMCC1-DT, FAM86HP, PIK3R4, AC107027.3,
CDV3, RAB6B, ANAPC13, CEP63, ENSG00000288700, PPP2R3A, AC096992.2, NCK1, NCK1-DT, DZIP1L, ARMC8, NME9, CEP70, SLC25A36, RNF7, ENSG00000285558, ATP1B3, GK5, ATR, CHST2, DIPK2A, PLSCR1, AC092958.2, HLTF, HLTF-AS1,
TM4SF18, RNF13, PFN2, TSC22D2, SERP1, SELENOT, ENSG00000244265, MBNL1, P2RY1, ARHGEF26, ARHGEF26-AS1, SLC33A1, ENSG00000284952, LOC105374174, ENSG00000240875, GFM1, SCHIP1, IL12A, C3orf80, IL12A-AS1, KPNA4, KRT8P12, AC007849.1, MECOM, TERC,
Telomerase-vert, PRKCI, SKIL, TNIK, ENSG00000279673, ECT2, RN7SKP40, TBL1XR1, ZNF639, GNB4, RPL29P34, ACTL6A, NDUFB5, MRPL47, ENSG00000288698, USP13, FXR1, MCF2L2, YEATS2, MAP6D1, ABCC5-AS1, MIR1224, CLCN2, POLR2H, THPO,
ENSG00000227509, VPS8, C3orf70, MAP3K13, TMEM41A, TMEM41A-DT, SENP2, DGKG, EIF4A2, AC112907.3, MCF2L2P1, ENSG00000233565, BCL6, ENSG00000289331, ENSG00000290021, UTS2B, FGF12, FGF12-AS2, MB21D2, LINC02026, LOC102724877, ENSG00000232874, ENSG00000289385, ATP13A3, ENSG00000233058,
TMEM44, ENSG00000229334, FAM43A, AC106706.1, LOC124909475, ENSG00000282206, ENSG00000289929, AC233280.1, SMBD1P, TFRC, UBXN7, UBXN7-AS1, RNF168, FBXO45, WDR53, PAK2, MELTF-AS1, MELTF, DLG1-AS1, SDHAP4, RUBCN, RPL35A, LMLN, ATP5ME, MYL5,
AC139887.4, ENSG00000289983, AC019103.1, CTBP1, CTBP1-DT, MAEA, UVSSA, SLBP, TACC3, TMEM129, NSD2, NELFA, NICOL1, ENSG00000290180, SH3BP2, ADD1, SLC75A1, FAM86EP, ENSG00000253917, LYAR, ZBTB49, STX18-IT1, STX18, STX18-AS1, MSX1,
EVC2, MRFAP1, MRFAP1L2, LINC02482, BLOC1S4, AC097382.3, ENSG00000245468, ABLIM2, ENSG00000290015, RNA5SP155, ENSG00000289865, ZNF518B, ENSG00000287154, RAB28, CPEB2-DT, FBXL5, TAPT1, TAPT1-AS1, QDPR, NCAPG, DCAF16, SLIT2, ENSG00000289849, ENSG00000289201, RN7SL16P,
DHX15, ANAPC4, STIM2, STIM2-AS1, RFC1, UBE2K, ENSG00000180610, PDS5A, KCTD8, GUF1, GNPDA2, COMMD8, LOC107986277, RPL21P52, DCUN1D4, SGCB, USP46, USP46-DT, SNORA26, DANCR, LOC107986281, MIR4449, SRD5A3, ENSG00000288695, ENSG00000272969,
SRP72, ENSG00000289393, SPMAP2L, REST, POLR2B, NOA1, IGFBP7, IGFBP7-AS1, AC111197.1, RPS12P9, CENPC, AC009570.1, CXCL3, MTHFD2L, AC093677.2, PARM1-AS1, G3BP2, ENSG00000289443, RPL7P17, CCNG2, CNOT6L, ENSG00000289379, BMP2K-DT, PAQR3, ENSG00000249307,
HNRNPDL, LIN54, COPS4, NUDT9, HERC5, SNCA-AS1, GRID2, PDLIM5, UNC5C, ENSG00000271474, ENSG00000201640, STPG2, TSPAN5, ENSG00000260641, EIF4E, AC019131.1, MIR3684, ADH5, LOC100507053, MTTP, TRMT10A, LAMTOR3, DNAJB14, SLC39A8, CENPE,
ENSG00000248740, INTS12, TBCK, AIMP1, CYP2U1, RPL34, RPL34-DT, OSTC, COL25A1, COL25A1-DT, SEC24B, SEC24B-AS1, RN7SL55P, CASP6, NEUROG2, NEUROG2-AS1, ENSG00000250966, ZGRF1, LARP7, LOC100422627, USP53, ENSG00000178636, PDE5A, MAD2L1, ENSG00000250938,
MFSD8, ABHD18, ENSG00000241651, LINC02615, JADE1, ENSG00000251291, LINC02511, SLC7A11, AC098859.2, ENSG00000288785, NDUFC1, NAA15, ENSG00000249302, LOC105377451, ENSG00000261268, MAML3, SCOC, ENSG00000196951, SMARCA5, ENSG00000248924, GUSBP5, ENSG00000151611, ENSG00000249245, LSM6, REELD1,
SLC10A7, ENSG00000288998, POU4F2, TMEM184C, ENSG00000251298, NR3C2, MAB21L2, RPS3A, SH3D19, GATB, TMEM131L, ETFDH, ENSG00000250488, TMA16, FAM218A, TMEM192, MSMO1, CPE, SH3RF1, CLCN3, HPF1, ENSG00000229204, RN7SL253P, FBXO8, GPM6A,
SPATA4, NEIL3, ENSG00000249084, DCTD, CDKN2AIP, AC107222.2, IRF2, AC099343.2, ACSL1, SNX25, AC108472.1, CYP4V2, FLJ38576, ZFP42, FRG1, FRG1-DT, ENSG00000260774, ENSG00000248925, PDCD6, PDCD6-AHRR, LOC100310782, SLC9A3-OT1, ENSG00000225138, CEP72, ENSG00000249650,
ENSG00000248949, LOC124900931, ENSG00000271119, ENSG00000291055, MED10, ENSG00000287031, NSUN2, SRD5A1, TENT4A, MTRR, FASTKD3, ENSG00000279450, ENSG00000279979, DNAH5, TRIO, OTULINL, ENSG00000286970, RN7SKP207, AC025178.1, GOLPH3, ENSG00000272086, SUB1, NPR3, LOC124900957, ENSG00000290548,
RAI14, AC025754.1, TTC23L, TTC23L-AS1, RAD1, BRIX1, UGT3A1, NUP155, RNU6-1190P, ENSG00000248587, GDNF, LIFR, LIFR-AS1, MIR3650, RICTOR, ENSG00000289196, TTC33, PRKAA1, ENSG00000288911, OXCT1, ENSG00000248668, RIMOC1, TMEM267, AC114956.3, ESM1,
MCIDAS, CCNO, CCNO-DT, PLPP1, AC034245.1, MAP3K1, MIER3, GPBP1, ENSG00000289152, ENSG00000288643, IPO11, PPWD1, CENPK, NLN, SGTB, ENSG00000269961, TILRLS, LOC124900198, CDK7, HMGN1P12, ENSG00000249085, FCHO2, ENSG00000272081, ENSG00000251604, LINC01386,
ANKRA2, UTP15, ANKRD31, F2R, ENSG00000225407, AGGF1, ENSG00000285000, ZBED3, PDE8B, TBCA, AC108482.1, AP3B1, ENSG00000213755, HOMER1, THBS4-AS1, SERINC5, ENSG00000288741, ZFYVE16, ENSG00000289317, MSH3, DHFR, SSBP2, ENSG00000289462, TMEM161B, TMEM161B-DT,
MEF2C-AS2, ARRDC3, NR2F1-AS1, MIR2277, ENSG00000287180, POU5F2, AC108102.1, ARB2A, ARB2A-DT, ELL2, AC104123.1, AC008522.1, GIN1, PPIP5K2, MACIR, EFNA5, ENSG00000272523, ENSG00000289260, NREP, DCP2, YTHDC2, PGGT1B, AC008494.3, CCDC112, TMED7,
TMED7-TICAM2, DMXL1, ENSG00000249494, TNFAIP8, HSD17B4, SNX24, CSNK1G3, ENSG00000288766, MARCHF3, SELENOTP2, AC010424.3, ISOC1, LYRM7, CDC42SE2, SLC22A4, IRF1, RAD50, KIF3A, GDF9, UQCRQ, ZCCHC10, ENSG00000287054, VDAC1, AC008608.2, AC109454.2,
DDX46, AC008406.3, MACROH2A1, AC026691.1, TIFAB, VTRNA2-1, Vault-3, SPOCK1, HNRNPA0, NPY6R, FAM13B, ENSG00000246323, KDM3B, REEP2, EGR1, ENSG00000289267, SNORD63B, HSPA9, CTNNA1, CTNNA1-AS1, SIL1, RN7SKP64, AC008667.3, AC008667.4, HBEGF,
IK, NDUFA2, MIR3655, DND1, ZMAT2, PCDHAC1, PCDHB2, PCDHB1-AS1, PCDHB14, ENSG00000279983, TAF7, ENSG00000288095, PCDHGB1, AC005618.3, PCDHGC5, DIAPH1-AS1, RELL2, HDAC3, RNF14, NDFIP1, SPRY4, LINC01844, LARS1, RBM27, RBM27-POU4F3,
TCERG1, JAKMIP2, FBXO38, ENSG00000247199, ABLIM3, MIR378A, SLC26A2, HMGXB3, TIGD6, ARSI, NDST1, SYNPO, IRGM, GPX3, TNIP1, ENSG00000289970, ANXA6, AC008641.1, G3BP1, ATOX1, LOC100652758, RN7SL177P, MFAP3, FAM114A2, HNRNPA3P7,
SAP30L, SAP30L-AS1, CNOT8, HAVCR2, MED7, CYFIP2, ENSG00000253653, CLINT1, AC025437.1, RNF145, UBLCP1, ENSG00000288764, ENSG00000249738, PWWP2A, FABP6, CCNJL, SLU7, PTTG1, MAT2B, AC010291.1, ENSG00000224012, RARS1, STK10, SH3PXD2B, ENSG00000213386,
ERGIC1, RPL26L1, RPL26L1-AS1, CREBRF, STC2, ENSG00000250256, THOC3, KIAA1191, NOP16, HIGD2A, CDHR2, GPRIN1, ZNF346, FGFR4, NSD1, RAB24, PRELID1, LMAN2, PRR7, PDLIM7, DDX41, RMND5B, NHP2, ENSG00000289726, HNRNPAB,
ENSG00000289390, ZNF354B, GRM6, ZNF879, CANX, MAML1, MGAT4B, RASGEF1C, MAPK9, TRIM7, ENSG00000250900, FOXQ1, WRNIP1, SERPINB1, SERPINB8P1, RIPK1, ENSG00000272277, BPHL, TUBB2A, AL445309.1, SLC22A23, PRP4K, AL138831.1, RPP40, LYRM4-AS1,
FARS2, LYRM4, AL158817.1, ENSG00000238221, TXNDC5, BLOC1S5, BLOC1S5-TXNDC5, TFAP2A-AS2, PAK1IP1, C6orf52, TMEM14B, TMEM14B-DT, ENSG00000272162, MAK, ELOVL2, SMIM13, NEDD9, HIVEP1, ENSG00000145979, ENSG00000289257, RPS4XP7, RNF182, JARID2, ENSG00000271888, JARID2-AS1,
DTNBP1, RNU6-1114P, FAM8A1, ENSG00000286885, RPS12P12, DEK, ID4, E2F3, ENSG00000289981, CDKAL1, AL512380.1, ENSG00000289368, AL031775.1, C6orf62, LINC02828, ENSG00000288851, CARMIL1, H3C4, H4C5, H2BC8, H2AC8, ZNF184, AL021918.5, LINC01012, H2BC13,
H2AC13, H2BC15, AL358933.1, ZSCAN16-AS1, ZKSCAN8, ENSG00000226314, ZSCAN9, ZKSCAN4, ZKSCAN3, ZSCAN31, ENSG00000225173, ENSG00000224157, GABBR1, HCP5B, POLR1H, POLR1HASP, ENSG00000278773, TRIM26, TRIM39, HCG18, ENSG00000270604, ENSG00000224486, MRPS18B, PPP1R10, ATAT1,
DHX16, GTF2H4, ENSG00000288473, PSORS1C1, TCF19, CCHCR1, HCG27, AL662844.4, MCCD1, SNORD117, SNORA38, ENSG00000291302, APOM, BAG6, CSNK2B, GPANK1, ENSG00000263020, ABHD16A, DDAH2, RNU6-850P, ENSG00000289637, SNORD48, SNHG32, C2, EHMT2,
FKBPL, PPT2, PPT2-EGFL8, LOC100507547, ENSG00000285085, MIR6721, RNF5, PBX2, TAP2, ENSG00000250264, HCG25, ENSG00000289975, PFDN6, WDR46, MIR6834, RGL2, ENSG00000289100, CUTA, ZBTB9, ENSG00000274259, BAK1, GRM4, SNRPC, DEF6, FANCE,
TEAD3, KCTD20, PXT1, STK38, RN7SL273P, CMTR1, GLO1, KCNK5, LRFN2, ENSG00000280371, AL365205.3, AL160163.1, USP49, BYSL, MED20, ENSG00000288721, TBCC, CNPY3, ENSG00000287825, CUL7, MRPL2, KLC4, SRF, CUL9, XPO5,
POLH, AL136131.3, SCIRT, MIR4647, SLC35B2, NFKBIE, DRC5, RUNX2, ENSG00000271857, TNFRSF21, RNU7-65P, CENPQ, MMUT, C6orf141, FBXO9, LOC128031835, ELOVL5, BEND6, RAB23, PTP4A1, AL135905.1, LOC128125822, PHF3, ADGRB3, SDHAF4,
SLC25A6P6, LOC100422453, KCNQ5, ENSG00000285844, KHDC1, KHDC1-AS1, ENSG00000243501, SLC17A5, CDC50A, TMEM30A-DT, MYO6, HMGN3-AS1, LCA5, AL391840.3, LOC124900219, HSPD1P10, ORC3, RARS2, AKIRIN2, RNGTT, ENSG00000289931, ENSG00000220960, PNRC1, PM20D2, PM20D2-AS1,
CASP8AP2, ENSG00000224944, ENSG00000219387, EPHA7, ENSG00000289081, ENSG00000289178, FUT9, FUT9-DT, MMS22L, MIR2113HG, TSTD3P, ENSG00000228082, POPDC1, POPDC1-AS1, PREP, ENSG00000286084, CRYBG1, AL356859.1, RTN4IP1, QRSL1, SOBP, SNX3, ENSG00000286562, AFG1L, ENSG00000238055,
LINC00222, ARMC2, GTF3C6, LOC105377953, MARCKS, NT5DC1, LOC124901385, DSE, TSPYL1, CALHM6, DCBLD1, GOPC, ENSG00000289372, SLC35F1, ENSG00000169075, ASF1A, FAM184A, TBC1D32, HSF2, SERINC1, PKIB, ENSG00000279114, HEY2-AS1, CCN2, LINC01013,
AL355881.1, HBS1L, LOC124901405, MYB, BCLAF1, LOC124901408, MAP3K5, TNFAIP3, ENSG00000237499, HEBP2, ENSG00000215878, CCDC28A, CCDC28A-AS1, LOC102723690, AIG1, LTV1, FBXO30, EPM2A-DT, UST, PPIL4, PCMT1, AKAP12, CNKSR3, LOC101928868, ENSG00000288520,
SCAF8, LOC115308161, ZDHHC14, AL117344.2, SYNJ2, DYNLT1, RSPH3, TAGAP-AS1, LOC124901449, ACAT2, SOD2-OT1, SNORA20, IGF2R, AGPAT4, QKI, ENSG00000270419, AFDN, LINC01558, ERMARD, DYNLT2, AL596442.2, PSMB1, TBP, LOC105375118, AC147651.3,
PDGFA, PDGFA-DT, SUN1, GET4, COX19, ZFAND2A, ZFAND2A-DT, UNCX, NUDT1, MRM2, ENSG00000286192, EIF3B, TTYH3, ENSG00000288792, SDK1, WIPI2, SLC29A4, AC092171.2, FBXL18, ENSG00000235944, ENSG00000291099, AIMP2, PMS2, AC004895.1, ENSG00000273252,
C1GALT1, MIOS, ENSG00000272894, ICA1, NXPH1, COXFA4, AC007029.1, PHF14, TMEM106B, ANKMY2, BZW2, TWIST1, AC003986.3, ITGB8, ITGB8-AS1, CDCA7L, MALSU1, IGF2BP3, ENSG00000289109, TRA2A, CYCS, SKAP2, HOXA-AS3, HOXA10, HOXA11-AS,
JAZF1, ENSG00000234336, ENSG00000174495, AC005013.1, SCRN1, PLEKHA8, MTURN, LOC105375216, AC007036.2, ENSG00000196295, AQP1, NEUROD6, AVL9, NT5C3A, BBS9, RP9, AC008080.3, BMPER, ENSG00000287249, TBX20, ENSG00000289335, EEPD1, STARD3NL, TRGV5, TRGV3,
TRGV1, VPS41, YAE1-DT, YAE1, ENSG00000188185, COA1, URGCP, URGCP-MRPS24, POLR2J4, ENSG00000273432, ENSG00000290872, PGAM2, AC017116.1, TMED4, AC004938.2, AC013436.1, PPIA, H2AZ2, H2AZ2-DT, PURB, AC004854.2, FASTKD4, ADCY1, DDC-AS1, COBL,
LOC124900240, LANCL2, VOPP1, ENSG00000223475, AC099681.2, ZNF713, ENSG00000249773, SNORA15, PHKG1, ZNF107, BNIP3P11, ZNF138, ENSG00000282381, LINC00174, LINC03011, LOC100996437, TMEM248, GTF2IP4, SPDYE10, MLXIPL, VPS37D, BUD23, DNAJC30, ABHD11, METTL27,
AC099398.1, RFC2, GTF2I, GTF2I-AS1, HIP1, STYXL1, MDH2, SRRM3, ENSG00000289059, YWHAG, UPK3B, CCDC146, ENSG00000214439, ENSG00000291121, RSBN1L, APTR, PHTF2, TMEM60, MAGI2, CD36, PCLO, SEMA3A, TMEM243, RUNDC3B, ADAM22,
STEAP1, CDK14, AC002456.1, LINC02932, MTERF1, LOC112267986, ANKIB1, KRIT1, ENSG00000285953, ENSG00000289027, CDK6-AS1, VPS50, GNGT1, SGCE, PEG10, MIR591, SLC25A13, DLX5, SDHAF3, CCZ1P-OR7E38P, BRI3, SMURF1, ARPC1A, ENSG00000284292, LOC105375421,
PTCD1, CPSF4, ATP5MF, ATP5MF-PTCD1, ZNF789, ZNF655, ENSG00000272647, ZSCAN21, ZNF3, MIR25, MIR93, MIR106B, MCM7, AP4M1, LAMTOR4, ENSG00000288976, PMS2P1, ENSG00000272752, ENSG00000290682, ENSG00000235333, ZCWPW1, MEPCE, AC092849.2, PCOLCE, GNB2,
GIGYF1, POP7, EPHB4, SLC12A9, SLC12A9-AS1, ACHE, PLOD3, ZNHIT1, CLDN15, ENSG00000232445, PRKRIP1, PMPCB, RELN, LHFPL3, SRPK2, RINT1, NAMPT, NAMPT-AS1, PRKAR2B, CBLL1, CBLL1-AS1, PNPLA8, ENSG00000226965, SMIM30, ENSG00000289630,
ING3, PTPRZ1, FEZF1-AS1, IQUB, GPR37, POT1, ENSG00000224897, GRM8-AS1, GCC1, ARF5, ENSG00000272601, CALU, ATP6V1F, FLNC-AS1, KCP, RN7SL306P, TSPAN33, AHCYL2, NRF1, AC078846.1, TMEM209, SSMEM1, PODXL, PLXNA4, AKR1B1,
AGBL3, NUP205, ENSG00000271414, RNU6-223P, TRIM24, KIAA1549, UBN2, LUC7L2, AC083880.1, TBXAS1, HIPK2, KDM7A, KDM7A-DT, MKRN1, BRAF, MOXD2P, TRBV23-1, TRBV27, ENSG00000288882, TRBD1, TRBJ1-4, TRBJ1-5, TRBJ1-6, KEL, ENSG00000239293,
OR2A5, LOC124901766, CUL1, AC005229.4, EZH2, RNY4, ZNF786, ZNF767P, ACTR3C, LRRC61, REPIN1-AS1, ENSG00000289052, ABCB8, AC010973.2, ABCF2, ABCF2-H2BK1, CHPF2, RHEB, ENSG00000239911, LOC105375594, EN2, EN2-DT, ESYT2, DYNC2I1, ZNF596,
ENSG00000223508, AC004908.2, FBXO25, TDRP, ERICH1, GS1-24F4.2, XKR5, ERI1, MIR124-1, MSRA, ENSG00000260093, AC034111.2, PRSS51, SOX7-AS1, ENSG00000253695, PINX1, MTMR9, AF131216.4, LINC00208, NEIL2, LONRF1, TUSC3, AC079193.2, ENSG00000289145, SLC7A2,
PCM1, ASAH1, ENSG00000245281, PSD3, DMTN, FHIP2B, SLC39A14, PDLIM2, ENSG00000248235, NEFM, AF106564.1, EBF2, PNMA2, TRIM35, PTK2B, CLU, MIR6843, CCDC25, ESCO2, ZNF395, FZD3, SARAF, AC044849.1, RBPMS, RBPMS-AS1,
GSR, TEX15, MAK16, ERLIN2, LOC102723701, ADGRA2, RAB11FIP1, AP006545.1, NSD3, AC087623.2, TACC1, GOLGA7, AP3M2, AC103724.3, POLB, VDAC3, RNF170, HOOK3, MIR4469, CEBPD, PRKDC, PCMTD1, ENSG00000228801, AC064807.3, RB1CC1,
ENSG00000288818, ATP6V1H, TCEA1, LYPLA1, RPS20, SNORD54, ENSG00000253603, RAB2A, ENSG00000251396, ENSG00000254120, YTHDF3, ENSG00000270673, MTFR1, AC084082.1, ENSG00000285655, CSPP1, COPS5, ARFGEF1, ARFGEF1-DT, SLCO5A1, SLCO5A1-AS1, ENSG00000213003, EYA1, ENSG00000250979, LOC101926908,
UBE2W, ENSG00000258677, ENSG00000286113, ENSG00000244295, AC087627.1, AC103952.1, MIR3149, PKIA, ZC2HC1A, ENSG00000286675, STMN2, HEY1, LINC01607, LOC101927040, MRPS28, ENSG00000276418, ZBTB10, PAG1, LOC105375924, IMPA1, SNX16, LINC02235, RALYL, WWP1, CNGB3,
TMEM64, C8orf88, AC087439.2, SLC26A7, TRIQK, CIBAR1, CIBAR1-DT, AC120053.1, AC010834.1, TMEM67, PDP1, MIR378D2HG, MIR378D2, CDH17, FSBP, VIRMA, VIRMA-DT, NDUFAF6, CCNE2, PLEKHF2, UQCRB, UQCRB-AS1, MTERF3, PTDSS1, RNU6-1172P,
SDC2, MTDH, AP002982.2, ENSG00000270682, STK3, COX6C, AC105328.1, POLR2K, RNF19A, ANKRD46, PABPC1, AC027373.1, ATP6V1C1, AP003550.1, BAALC, ENSG00000236939, FZD6, LOC105369147, RIMS2, LRP12, EXT1, DEPTOR, ENSG00000245330, ZHX2, ENSG00000272384,
TMEM65, TRIB1, LINC00861, LRATD2, ENSG00000253438, PVT1, ENSG00000229140, ASAP1, ST3GAL1, ENSG00000261220, ENSG00000289050, KHDRBS3, AC040914.1, LOC105375775, CHRAC1, AGO2, ENSG00000280303, DENND3, DENND3-AS1, ARC, LOC101928087, LYPD2, ENSG00000247317, ZFP41, ENSG00000264668,
GLI4, RHPN1, NAPRT, AC067930.1, ENSG00000279605, SCRIB, PUF60, ENSG00000287222, NRBP2, EXOSC4, AC109322.1, ENSG00000290230, WDR97, TSSK5P, DGAT1, MIR6893, TONSL, AC084125.1, SLC33A2, AC084125.4, LRRC24, ZNF34, RPL8, MIR6850, ZNF517,
ZNF7, ZNF252P-AS1, ZNF252P, ZNG1A, PUM3, ENSG00000289552, LINC01231, RFX3, ENSG00000232104, ENSG00000288963, CDC37L1, CDC37L1-DT, AK3, AL353151.2, RCL1, JAK2, PLGRKT, CD274, ERMP1, RANBP6, DMAC1, PTPRD-AS1, LURAP1L, NFIB, AL137017.1,
ENSG00000237137, ZDHHC21, TTC39B, SNAPC3, SH3GL2, ADAMTSL1, SAXO1, RRAGA, RNU6-264P, RPS6, GLRX3P1, KLHL9, CDKN2B, TUSC1, IFT74-AS1, MOB3B, ENSG00000285103, C9orf72, RIGI, TOPORS, ENSG00000288684, NDUFB6, B4GALT1, B4GALT1-AS1, CHMP5,
BAG1, NFX1, PTENP1, PTENP1-AS, UBAP2, ENSG00000288949, DCAF12, UBAP1, NUDT2, ENHO, RPP25L, DCTN3, GALT, ENSG00000258728, DNAJB5, DNAJB5-DT, VCP, STOML2, UNC13B, CCDC107, RMRP, CREB3, TLN1, MIR6853, RGP1,
AL133410.2, NPR2, ENSG00000290538, RECK, CLTA, MELK, AL512604.3, EBLN3P, AL513165.1, TRMT10B, EXOSC3, LOC124906869, ENSG00000184523, AL512625.2, AL161457.1, PABIR1, FXN, ENSG00000285130, PTAR1, KLF9, OSTF1, PCSK5, TLE4, RPS20P25, TLE1,
TLE1-DT, FRMD3, GKAP1, ENSG00000235298, HNRNPK, RMI1, AL353743.2, KIF27P2, NAA35, TUT7, ENSG00000290883, CKS2, SECISBP2, AUH, NFIL3, MIR3651, CENPP, NOL8, IPPK, ZNF484, PHF2, LOC101928014, PTPDC1, MIRLET7A1HG, MIRLET7F1,
ZNF169, LINC02603, SLC71A2, AOPEP, AL157936.1, ENSG00000158169, ERCC6L2-AS1, ERCC6L2, AL133477.2, HABP4, PRXL2C, AL590705.1, ENSG00000254483, SUGT1P4-STRA6LP, PTCSC2, ANKS6, RN7SL794P, NR4A3, TMEFF1, ZNF189, MRPL50, RNF20, PGAP4, NIPSNAP3A, FSD1L,
TMEM38B, MIR8081, RNA5SP292, ZNF462, RAD23B, ENSG00000289987, ELP1, ABITRAM, TMEM245, PALM2AKAP2, PTGR1, HSDL2, KIAA1958, ENSG00000230185, ZFP37, SLC31A2, FKBP15, SLC31A1, WDR31, HDHD3, POLE3, C9orf43, RGS3, ZNF618, MIR455,
ATP6V1G1, TMEM268, CDK5RAP2, FBXW2, B3GALT9, PSMD5, C5, CNTRL, RAB14, GSN-AS1, TTLL11, NDUFA8, MORN5, LHX6, PDCL, KRT18P67, RABGAP1, ENSG00000286718, STRBP, RPL35, PPP6C, HSPA5, HSPA5-DT, MAPKAP1, ENSG00000229582,
AL589923.1, LMX1B, LMX1B-DT, RALGPS1, SLC2A8, TTC16, PTRH1, LOC102723566, AK1, EEIG1, NAIF1, DNM1, SLC27A4, URM1, AL356481.3, PKN3, TBC1D13, ENDOG, SPOUT1, KYAT1, AL592211.1, DOLPP1, AL592211.2, AL161785.2, ENSG00000204055,
ENSG00000179082, AL353803.4, NTMT1, ENSG00000234789, AL158207.2, FNBP1, ASS1, ABL1, AL157938.2, ENSG00000246851, ENSG00000226987, UCK1, AL160271.2, TTF1, BARHL1, GTF3C4, DDX31, AK8, SPACA9, TSC1, GTF3C5, LOC105376306, SURF6, MED22, RPL7A,
SURF4, STKLD1, CACFD1, ADAMTSL2, WDR5, ENSG00000273249, COL5A1, OLFM1, PPP1R26, TMEM250, CR392000.2, GPSM1, INPP5E, AGPAT2, SNHG7, SNORA17A, SNORA17B, ENSG00000281808, CCDC183, ENSG00000272679, ENSG00000273066, RABL6, CCDC183-AS1, AJM1, ENSG00000288873,
TRAF2, MIR4479, C8G, CLIC3, ABCA2, SAPCD2, UAP1L1, MAN1B1, MAN1B1-DT, LRRC26, MIR3621, SSNA1, ANAPC2, TPRN, TMEM203, NDOR1, RNF224, STPG3, TOR4A, NSMF, MRPL41, ZMYND19, PLCXD1, GTPBP6, LINC00685,
CD99P1, MIR6089, LINC03112, GYG2, ARSD-AS1, PRKX, SHROOM2, HCCS, HCCS-DT, MSL3, PRPS2, TCEANC, OFD1, TRAPPC2, GEMIN8, PIGA, VEGFD, CLTRN, ENSG00000285602, CA5BP1, ENSG00000289237, SYAP1, SCML2, PPEF1, ENSG00000201882,
EIF1AX-AS1, PTCHD1, ZFX, ZFX-AS1, POLA1, GK, TAB3, PRRG1, ENSG00000250349, SRPX, MID1IP1, AF241728.2, LINC03053, MED14, ENSG00000234636, ENSG00000223714, ENSG00000270069, KRABD4, ZNF674-AS1, ZNF674, CHST7, JADE3, ENSG00000237351, CDK16, SYN1,
ZNF81, SLC38A5, FTSJ1, PORCN, PORCN-DT, EBP, ENSG00000286268, TBC1D25, WDR13, WAS, HDAC6, ENSG00000288908, PRICKLE3, SYP, PPP1R3F, USP27X-DT, USP27X, CCNB3, MAGED1, IQSEC2, SMC1A, RIBC1, HUWE1, PHF8, TSR2,
GNL3L, TRO, VCF2, UBQLN2, LINC01278, AMER1, AL356317.2, LAS1L, YIPF6, ENSG00000289038, NALF2, EDA, ENSG00000235382, KIF4A, PDZD11, ZMYM3, NHSL2, ENSG00000196933, RPS4X, CITED1, UPRT, ABCB7, ZDHHC15, BRWD3, LOC124905202,
SH3BGRL, HMGN5, DIAPH2, TRMT2B, ARMCX6, BEX5, TCEAL8, TCEAL9, BEX3, TCEAL4, MORF4L2, ENSG00000231154, ZCCHC18, SLC25A53, MORC4, KRT18P49, PRPS1, ENSG00000289923, AMMECR1, SERTM2, TRPC5OS, ENSG00000271400, PLS3, WDR44, IL13RA1,
ZCCHC12, PGRMC1, NKRF, ENSG00000289864, SEPTIN6, ENSG00000279601, CHCHD2P1, STAG2, ENSG00000232412, SMARCA1, ZDHHC9, UTP14A, BCORL1, FIRRE, HS6ST2, PABIR2, RTL8B, SLC9A6, HTATSF1, ENSG00000291054, FMR1, FMR1-AS1, ENSG00000274086, IDS, TMEM185A
